Organism: Mus musculus
Source: Gene Ontology annotations
Aspect: biological process
Evidence codes: IEA electronic annotation

Genes annotated directly (2):
- Ptgis (prostaglandin I2 (prostacyclin) synthase): involved in, IEA
- Cyp8b1 (cytochrome P450, family 8, subfamily b, polypeptide 1): involved in, IEA

Further genes annotated to more specific terms (164):
Rbp1, Cthrc1, Sigmar1, Akr1d1, Prxl2b, Rdh9, Acsm5, Me3, Gstp1, Hpgds, Elovl1, Acacb, Ltc4s, Acsl1, Rdh10, Tbxas1, Ubr4, Baat, Acsm4, Aldh1a7, Pfkfb2, Hacd2, Pnliprp2, Scd1, Aloxe3,
Cyp27a1, Acot8, Rdh16, Elovl3, Hacd4, Acss1, Decr2, Acaa1a, Daglb, Elovl2, Plp1, Cyp7b1, Hoga1, Pla2g10, Pck2, Cbr4, Sphk1, Mthfd1l, Sds, Sco1, Fabp1, Lipg, Ptgds, Gatm, Sirt2,
Hsd17b12, Abcd2, Lipc, Scd3, Alox5, Pnlip, Gamt, Abcd1, Qki, Acsm1, Ptges2, Alox8, Armc5, Aldh8a1, Klhl25, Hsd17b8, Alox15, Mif, Gstp3, Lpl, Aldh1a1, Cyp39a1, Ptges3, Acox1, Scd4,
Fads3, Ndufab1, Fads1, Gstm2, Lipt2, Nr1h3, Olah, Gstm1, Abcd3, Ehhadh, Hsd17b10, Hacd3, Acsm2, Asah2, Tecrl, Pecr, Acss2, Slc27a5, Per2, Pnliprp1, Oxsm, Ido1, Pnpla8, Elovl7, Acly,
Abhd3, Tmem135, Cyp7a1, Cd74, Kyat3, Alox12, Aldh1a3, Fads2b, Kmo, Pla2g1b, Pla2g4f, Tecr, Park7, Ptgs2, Gstp2, Gstm4, Cyp1a1, Pfkfb1, Aox1, Alox12b, Elovl6, Fads2, Acsl4, Lias, Gstm7,
Ptges, Agxt, Aldh1a2, Hacd1, Mthfd2, Srr, Dhrs3, Hnf1a, Ptgs1, Acsf3, Abhd2, Acaca, Elovl4, Pex2, Dhrs9, Amacr, Acot7, Slc27a2, Pla2g4a, Mlycd, Myo5a, Shmt2, Ptges3l, Mcat, Pklr,
Scp2, Star, Acsl3, Elovl5, Acaa1b, Fasn, Hsd17b4, Scd2, Acsbg2, Kat2b, Acsbg1, Acox2, Errfi1, Acsm3

GO term: monocarboxylic acid biosynthetic process
The chemical reactions and pathways resulting in the formation of monocarboxylic acids, any organic acid containing one carboxyl (-COOH) group.
Identifier: GO:0072330
Synonyms: monocarboxylic acid anabolism; monocarboxylic acid biosynthesis; monocarboxylic acid formation; monocarboxylic acid synthesis
Parent terms: is a monocarboxylic acid metabolic process; is a carboxylic acid biosynthetic process
Child terms with annotated genes: retinoic acid biosynthetic process (13); creatine biosynthetic process (2); fatty acid biosynthetic process (119); bile acid biosynthetic process (17); formate biosynthetic process (3); lactate biosynthetic process (4); acetate biosynthetic process (2); kynurenic acid biosynthetic process (3); pyruvate biosynthetic process (9); glycolate biosynthetic process (1)
